# Spondyloepiphyseal Dysplasia

Organism: Homo sapiens
Source: Enrichr library GeDiPNet 2023
Set type: genes associated with a disease
Resource: http://gedipnet.bicnirrh.res.in/

Genes (26):
- TRAPPC2 (trafficking protein particle complex subunit 2)
- MATN3 (matrilin 3)
- DLL3 (delta like canonical Notch ligand 3)
- HSPG2 (heparan sulfate proteoglycan 2)
- ACAN (aggrecan)
- COL9A1 (collagen type IX alpha 1 chain)
- GLB1 (galactosidase beta 1)
- KDR (kinase insert domain receptor)
- MIR140 (microRNA 140)
- RSPRY1 (ring finger and SPRY domain containing 1)
- COL2A1 (collagen type II alpha 1 chain)
- SMARCAL1 (SNF2 related chromatin remodeling annealing helicase 1)
- FLNA (filamin A)
- RNU4ATAC (RNA, U4atac small nuclear)
- COL11A1 (collagen type XI alpha 1 chain)
- PAPSS2 (3'-phosphoadenosine 5'-phosphosulfate synthase 2)
- SOST (sclerostin)
- IARS2 (isoleucyl-tRNA synthetase 2, mitochondrial)
- MBTPS1 (membrane bound transcription factor peptidase, site 1)
- RPL10 (ribosomal protein L10)
- FLT1 (fms related receptor tyrosine kinase 1)
- TRPV4 (transient receptor potential cation channel subfamily V member 4)
- CHST3 (carbohydrate sulfotransferase 3)
- BCL2 (BCL2 apoptosis regulator)
- ADAMTSL2 (ADAMTS like 2)
- VEGFA (vascular endothelial growth factor A)
